Organism: Rattus norvegicus
Source: Gene Ontology annotations
Aspect: biological process
Evidence codes: IBA biological aspect of ancestor; IEA electronic annotation; ISO sequence orthology; ISS sequence or structural similarity

Genes annotated directly (6):
- Npr1 (natriuretic peptide receptor 1): involved in, IEA; ISO
- Cdh5 (cadherin 5): involved in, IEA; ISO
- Hrh1 (histamine receptor H 1): involved in, IEA
- Gpr4 (G protein-coupled receptor 4): involved in, ISS; ISO
- Plvap (plasmalemma vesicle associated protein): involved in, IBA
- Prkaa1 (protein kinase AMP-activated catalytic subunit alpha 1): involved in, IEA; ISO

Genes annotated directly: involved in, ISO (4):
- Bcr (BCR activator of RhoGEF and GTPase)
- Abr (ABR activator of RhoGEF and GTPase)
- Plec (plectin)
- Prkg1 (protein kinase cGMP-dependent 1)

Further genes annotated to more specific terms (47):
- Abcc8 (ATP binding cassette subfamily C member 8)
- Adm (adrenomedullin)
- Adora2a (adenosine A2a receptor)
- Akap12 (A-kinase anchoring protein 12)
- Amot (angiomotin)
- Angpt1 (angiopoietin 1)
- Apoe (apolipoprotein E)
- Arhgap35 (Rho GTPase activating protein 35)
- Bmp6 (bone morphogenetic protein 6)
- C2cd4a (C2 calcium-dependent domain containing 4A)
- C2cd4b (C2 calcium-dependent domain containing 4B)
- Capn1 (calpain 1)
- Ccl4 (C-C motif chemokine ligand 4)
- Ceacam1 (CEA cell adhesion molecule 1)
- Cldn5 (claudin 5)
- Ctnnbip1 (catenin, beta-interacting protein 1)
- Cxcr2 (C-X-C motif chemokine receptor 2)
- Ddah1 (dimethylarginine dimethylaminohydrolase 1)
- Ehf (ets homologous factor)
- Fermt2 (FERM domain containing kindlin 2)
- Fgfbp3 (fibroblast growth factor binding protein 3)
- Flt1 (Fms related receptor tyrosine kinase 1)
- Ifnb1 (interferon beta 1)
- Il18 (interleukin 18)
- Mir23a (microRNA 23a)
- Nos3 (nitric oxide synthase 3)
- Nr3c1 (nuclear receptor subfamily 3, group C, member 1)
- Ocln (occludin)
- Pde2a (phosphodiesterase 2A)
- Pde3a (phosphodiesterase 3A)
- Ptp4a3 (protein tyrosine phosphatase 4A3)
- Ptprj (protein tyrosine phosphatase, receptor type, J)
- Ramp2 (receptor activity modifying protein 2)
- Sell (selectin L)
- Sh3gl2 (SH3 domain containing GRB2 like 2, endophilin A1)
- Slit2 (slit guidance ligand 2)
- Spry1 (sprouty RTK signaling antagonist 1)
- Tacr1 (tachykinin receptor 1)
- Tacr2 (tachykinin receptor 2)
- Tgfb1 (transforming growth factor, beta 1)
- Tjp1 (tight junction protein 1)
- Tjp2 (tight junction protein 2)
- Trpv4 (transient receptor potential cation channel, subfamily V, member 4)
- Ucn (urocortin)
- Vegfa
- Zeb2 (zinc finger E-box binding homeobox 2)
- Zg16b (zymogen granule protein 16B)

GO term: regulation of vascular permeability
Any process that modulates the extent to which blood vessels can be pervaded by fluid.
Identifier: GO:0043114
Parent terms: is a vascular process in circulatory system; is a regulation of biological quality; part of blood circulation
Child terms with annotated genes: regulation of vascular permeability involved in acute inflammatory response (3); negative regulation of vascular permeability (24); positive regulation of vascular permeability (25); regulation of transport across blood-brain barrier (1); regulation of blood-brain barrier permeability (9)
